# yohimbine

Organism: Homo sapiens
Source: Probes & Drugs

Targets (30):
- ADRA1A (adrenoceptor alpha 1A): biochemical pActivity 6.11
- ADRA1B (adrenoceptor alpha 1B): biochemical pActivity 6.21
- ADRA1D (adrenoceptor alpha 1D): biochemical pActivity 6.41
- ADRA2A (adrenoceptor alpha 2A): biochemical pActivity 8.8
- ADRA2B (adrenoceptor alpha 2B): biochemical pActivity 8.92
- ADRA2C (adrenoceptor alpha 2C): biochemical pActivity 9.39
- CACNA1C (calcium voltage-gated channel subunit alpha1 C): biochemical pActivity 6.0
- DRD2 (dopamine receptor D2): biochemical pActivity 6.48
- DRD3 (dopamine receptor D3): biochemical pActivity 5.5
- FBXO3 (F-box protein 3): biochemical pActivity 5.05
- HTR1A (5-hydroxytryptamine receptor 1A): biochemical pActivity 6.04
- HTR1B (5-hydroxytryptamine receptor 1B): biochemical pActivity 7.48
- HTR1D (5-hydroxytryptamine receptor 1D): biochemical pActivity 7.48
- HTR1E (5-hydroxytryptamine receptor 1E): biochemical pActivity 5.9
- HTR1F (5-hydroxytryptamine receptor 1F): biochemical pActivity 7.04
- HTR2A (5-hydroxytryptamine receptor 2A): biochemical pActivity 6.0
- HTR2B (5-hydroxytryptamine receptor 2B): biochemical pActivity 7.44
- HTR2C (5-hydroxytryptamine receptor 2C): biochemical pActivity 6.0
- HTR3A (5-hydroxytryptamine receptor 3A): biochemical pActivity 6.0
- HTR5A (5-hydroxytryptamine receptor 5A): biochemical pActivity 6.0
- HTR5BP (5-hydroxytryptamine receptor 5B, pseudogene): biochemical pActivity 6.0
- HTR7 (5-hydroxytryptamine receptor 7): biochemical pActivity 5.55
- KDM4E (lysine demethylase 4E): biochemical pActivity 4.5
- KMT2A (lysine methyltransferase 2A): biochemical pActivity 4.6
- MAPT (microtubule associated protein tau): biochemical pActivity 4.4
- MEN1 (menin 1): biochemical pActivity 4.6
- PTPN11 (protein tyrosine phosphatase non-receptor type 11): biochemical pActivity 4.65
- SLC6A3 (solute carrier family 6 member 3): biochemical pActivity 6.0
- SLC6A4 (solute carrier family 6 member 4): biochemical pActivity 6.0
- TGR: biochemical pActivity 4.4
